Gene list: CTCF_K562_hg19_2 (part 1 of 3)
Species: Homo sapiens
Database: Harmonizome dataset ENCODE Transcription Factor Binding Site Profiles
Set type: transcription factor binding site profile
Association: gene-transcription factor binding site profile associations by binding of transcription factor near transcription start site of gene in cell line
Measurement: transcription factor DNA-binding by ChIP-seq

Genes (7428):
A2ML1, AAA1, AAAS, AACS, AADAT, AAMDC, AANAT, AARD, AARS2, AARSD1, AASDHPPT, ABCA1, ABCA15P, ABCA17P, ABCA2, ABCA3, ABCB10, ABCB7, ABCB8, ABCC10, ABCC4, ABCC5, ABCD1, ABCD2, ABCD4,
ABHD1, ABHD14A, ABHD14A-ACY1, ABHD14B, ABHD15, ABHD17A, ABHD18, ABHD3, ABHD5, ABHD6, ABHD8, ABI1, ABITRAM, ABLIM3, ABO, ABR, ABT1, ABTB2, ABTB3, ACAD10, ACAD11, ACADVL, ACAP3, ACAT1, ACBD3,
ACBD4, ACBD5, ACBD6, ACBD7, ACCS, ACE, ACER2, ACHE, ACIN1, ACO1, ACOT1, ACOT11, ACOT13, ACOT7, ACOX1, ACP2, ACSF2, ACSL1, ACSL3, ACSM1, ACSS2, ACTA2, ACTB, ACTC1, ACTL10,
ACTL6A, ACTL7B, ACTL8, ACTL9, ACTN1, ACTN3, ACTR1A, ACTR1B, ACTR3C, ACTR8, ACVR1, ACVR1C, ACVR2B, ACY1, ACYP2, ADAM12, ADAM15, ADAM17, ADAM23, ADAM30, ADAMTS10, ADAMTS14, ADAMTS15, ADAMTS17, ADAMTS2,
ADAMTS3, ADAMTS7, ADAMTS9, ADAMTS9-AS2, ADAMTSL2, ADAMTSL4, ADAMTSL5, ADAP1, ADAT1, ADCK2, ADCK5, ADCY1, ADCY4, ADCY5, ADCY9, ADCYAP1, ADD2, ADGRB2, ADGRB3, ADGRE2, ADGRG3, ADIPOR1, ADIPOR2, ADIRF, ADISSP,
ADK, ADM, ADNP, ADORA1, ADORA2B, ADPGK, ADPRHL1, ADPRM, ADPRS, ADRA1B, ADRA2A, ADRA2B, ADRA2C, ADRB3, ADRM1, ADSL, ADSS1, ADSS2, AFDN, AFDN-DT, AFF1, AFG3L1P, AFG3L2, AFMID, AGAP1,
AGAP2, AGAP3, AGAP7P, AGAP9, AGBL1, AGBL3, AGER, AGFG1, AGO1, AGO2, AGO4, AGPAT2, AGPAT3, AGRN, AGTRAP, AHCY, AHCYL1, AHDC1, AHNAK, AHRR, AHSA1, AHSA2P, AHSG, AHSP, AIDA,
AIF1L, AIFM2, AIG1, AIMP2, AIP, AIPL1, AIRIM, AJAP1, AJM1, AJUBA, AK3, AK4, AKAP1, AKAP12, AKAP17A, AKAP5, AKAP7, AKAP8L, AKIRIN1, AKIRIN2, AKR1A1, AKR1B1, AKR1B15, AKR1C2, AKR7A2,
AKR7A2P1, AKT1, ALAD, ALAS1, ALDH1A2, ALDH1B1, ALDH2, ALDH3B1, ALDH5A1, ALDH6A1, ALDH9A1, ALDOC, ALG10, ALG10B, ALG11, ALG13, ALG1L1P, ALG3, ALG5, ALG6, ALG8, ALG9, ALK, ALKAL2, ALKBH1,
ALKBH2, ALKBH4, ALKBH5, ALKBH8, ALMS1, ALOXE3, ALPL, ALS2CL, ALX4, ALYREF, AMACR, AMBP, AMDHD2, AMER3, AMFR, AMIGO2, AMIGO3, AMMECR1L, AMOTL1, AMZ1, ANAPC11, ANAPC2, ANAPC4, ANAPC7, ANGEL1,
ANGPT1, ANGPTL4, ANGPTL5, ANK1, ANKFY1, ANKH, ANKIB1, ANKK1, ANKLE1, ANKLE2, ANKMY1, ANKRD10, ANKRD11, ANKRD13B, ANKRD13D, ANKRD16, ANKRD17, ANKRD18A, ANKRD18DP, ANKRD19P, ANKRD2, ANKRD20A1, ANKRD20A11P, ANKRD20A2P, ANKRD20A3P,
ANKRD20A4P, ANKRD20A5P, ANKRD20A8P, ANKRD26, ANKRD26P3, ANKRD30BL, ANKRD31, ANKRD36, ANKRD36B, ANKRD39, ANKRD44, ANKRD46, ANKRD50, ANKRD52, ANKRD53, ANKRD6, ANKRD63, ANKS6, ANO1, ANO3, ANO6, ANO8, ANO9, ANP32B, ANP32E,
ANTKMT, ANTXR1, ANXA11, ANXA2P2, ANXA2R, ANXA4, ANXA5, ANXA7, AOC2, AP1AR, AP1B1, AP1G2, AP1S2, AP2A2, AP3M1, AP3M2, AP3S1, AP4B1, AP4E1, AP5S1, APAF1, APBA1, APBA2, APBA3, APBB1,
APBB2, APC, APCDD1L, APEH, API5, APLN, APLP2, APOA1, APOA5, APOB, APOBEC3B, APOBEC3C, APOBEC3D, APOBEC3F, APOBEC3G, APOC2, APOC4, APOC4-APOC2, APOD, APOE, APOL2, APOL5, APOM, APOO, APP,
APPL2, APRT, AQP10, AQP11, AQP3, AQP6, AQP7, AQP7P1, AQP7P3, AQP8, AQR, ARAF, ARAP1, ARB2A, ARC, AREG, ARF1, ARF3, ARF4, ARF5, ARF6, ARFGAP2, ARFGEF1, ARFGEF2, ARFIP1,
ARFRP1, ARG2, ARHGAP11A, ARHGAP11B, ARHGAP12, ARHGAP17, ARHGAP19, ARHGAP19-SLIT1, ARHGAP22, ARHGAP26, ARHGAP27, ARHGAP4, ARHGAP40, ARHGAP42, ARHGAP5, ARHGAP5-AS1, ARHGDIA, ARHGEF1, ARHGEF12, ARHGEF16, ARHGEF17, ARHGEF18, ARHGEF2, ARHGEF39, ARHGEF40,
ARID1A, ARID2, ARID3A, ARID3C, ARID4B, ARID5B, ARIH1, ARIH2, ARIH2OS, ARK2N, ARL15, ARL16, ARL17A, ARL2, ARL2-SNX15, ARL2BP, ARL3, ARL4A, ARL4C, ARL5C, ARL6IP1, ARL6IP4, ARL6IP6, ARL8B, ARMC1,
ARMC10, ARMC12, ARMC5, ARMC6, ARMCX6, ARMH3, ARMH4, ARPC1A, ARPC3, ARPC5, ARPC5L, ARPP19, ARRB1, ARRB2, ARRDC1, ARRDC3, ARSA, ARSB, ARSG, ARSI, ARSK, ART1, ARTN, ARV1, ARVCF,
ASAH1, ASAP2, ASAP3, ASB13, ASB6, ASB8, ASCL2, ASF1A, ASF1B, ASGR1, ASIC1, ASNSD1, ASPH, ASPHD1, ASRGL1, ASTL, ASXL2, ATAD1, ATAD2B, ATAD3A, ATCAY, ATF1, ATF4, ATF6B, ATG101,
ATG12, ATG13, ATG16L1, ATG16L2, ATG2A, ATG4D, ATL1, ATL2, ATL3, ATM, ATMIN, ATN1, ATOSA, ATOSB, ATOX1, ATP10D, ATP13A1, ATP1A1, ATP1B1, ATP1B3, ATP2A3, ATP2B4, ATP4A, ATP5F1D, ATP5MC2,
ATP5MC3, ATP5ME, ATP5MJ, ATP5MK, ATP6AP1, ATP6V0A1, ATP6V0B, ATP6V0C, ATP6V0CP3, ATP6V0D1, ATP6V0E1, ATP6V0E2, ATP6V1A, ATP6V1D, ATP6V1F, ATP6V1G1, ATP6V1G2, ATP7A, ATP7B, ATP8B2, ATP8B3, ATRN, ATXN1, ATXN2L, ATXN3,
ATXN7L1, ATXN7L3, ATXN7L3B, AUP1, AURKAIP1, AVEN, AVIL, AVPI1, AVPR1A, AXDND1, AXIN1, AZGP1P1, AZI2, AZIN1, B2M, B3GALNT2, B3GALT4, B3GALT6, B3GAT2, B3GAT3, B3GLCT, B3GNT2, B3GNT5, B3GNT8, B3GNT9,
B4GALNT1, B4GALNT4, B4GALT1, B4GALT3, B4GALT4, B4GALT5, B4GALT6, B4GALT7, BACC1, BACE2, BACH2, BAG1, BAG2, BAHD1, BAIAP2, BAIAP2L1, BAK1, BAMBI, BANP, BAP1, BARHL1, BARX2, BASP1, BASP1-AS1, BATF2,
BATF3, BAX, BAZ1A, BAZ1B, BAZ2A, BBC3, BBIP1, BBLN, BBOF1, BBS10, BBS12, BBS5, BCAM, BCAP29, BCAP31, BCAR1, BCAR3, BCAS4, BCAT1, BCAT2, BCL11A, BCL11B, BCL2, BCL2L1, BCL2L11,
BCL2L12, BCL2L13, BCL6B, BCL7C, BCLAF1, BCO2, BCOR, BCR, BCRP2, BCS1L, BDH2, BDNF-AS, BDP1, BECN1, BEND3, BEND6, BEST4, BET1L, BEX5, BGN, BHLHE40, BHMT, BICD1, BICD2, BICDL1,
BICDL3P, BICRA, BIK, BIRC2, BIRC3, BIRC6, BIRC7, BIVM, BLCAP, BLM, BLOC1S3, BLOC1S4, BLOC1S5, BLOC1S5-TXNDC5, BLTP2, BLTP3A, BLVRB, BMF, BMP1, BMP2K, BMP8A, BMP8B, BNIP1, BNIP3L, BOD1,
BOD1L1, BOLA2, BOLA2B, BOLA3, BOLA3-DT, BORCS5, BORCS6, BPGM, BPI, BPIFA2, BPTF, BRAF, BRAP, BRAT1, BRCA1, BRD3OS, BRD4, BRD7, BRD8, BRD9, BRF2, BRI3BP, BRIX1, BRME1, BRMS1,
BRMS1L, BROX, BRPF1, BRPF3, BRSK2, BRWD1, BRWD1-AS1, BRWD3, BSG, BTBD1, BTBD17, BTBD18, BTBD7, BTBD8, BTC, BTD, BTF3L4, BTG1, BTG4, BTN2A1, BTN2A3P, BUB3, BUD13, BYSL, BZW1,
C10orf71, C11orf16, C11orf24, C11orf68, C11orf71, C11orf86, C11orf96, C12orf42, C12orf57, C12orf71, C14orf119, C15orf40, C15orf61, C16orf86, C16orf95, C18orf54, C19orf12, C19orf25, C19orf44, C19orf81, C1GALT1, C1orf115, C1orf174, C1orf210, C1orf220,
C1orf35, C1orf50, C1orf52, C1orf54, C1orf56, C1QBP, C1QC, C1QL4, C1QTNF1, C1R, C1RL, C1RL-AS1, C1S, C20orf141, C20orf203, C21orf58, C22orf39, C22orf46P, C2CD3, C2CD4A, C2CD4B, C2CD5, C2orf42, C2orf72, C2orf81,
C3orf18, C3orf36, C3orf49, C3orf80, C4orf46, C5AR1, C5orf22, C5orf58, C6orf120, C6orf141, C6orf89, C7orf25, C8G, C8orf82, C9orf163, C9orf40, C9orf43, C9orf50, C9orf78, CA1, CA11, CA13, CA14, CA2, CAAP1,
CAB39, CAB39L, CABLES2, CABP1, CACNA1B, CACNA1G, CACNA1H, CACNA1S, CACNA2D2, CACNB1, CACNB3, CACNG2, CACNG7, CACYBP, CAD, CADM1, CAGE1, CALB2, CALCB, CALCOCO2, CALHM5, CALM2, CALML3, CALR, CALR3,
CAMK1D, CAMK2G, CAMK4, CAMKK1, CAMKK2, CAMLG, CAMSAP1, CAMTA2, CAND1, CAP1, CAPG, CAPN1, CAPN11, CAPN5, CAPN7, CAPNS1, CAPRIN1, CAPRIN2, CAPZA2, CARD19, CARD9, CARHSP1, CARINH, CARM1, CARMIL1,
CARMIL2, CARNMT1, CARS1, CARS2, CASC2, CASD1, CASKIN1, CASKIN2, CASP10, CASP2, CASP3, CASP6, CASP7, CASP8, CASP9, CASTOR1, CASTOR2, CASTOR3P, CATIP, CATSPER2P1, CATSPER4, CATSPERD, CATSPERG, CATSPERT, CATSPERZ,
CAV1, CBFA2T3, CBFB, CBL, CBLC, CBLL1, CBLN1, CBLN2, CBR4, CBS, CBX2, CBX4, CBX6, CBX8, CBY2, CBY3, CC2D1A, CC2D1B, CC2D2B, CCAR1, CCBE1, CCDC102A, CCDC107, CCDC110, CCDC116,
CCDC117, CCDC124, CCDC127, CCDC137, CCDC142, CCDC144A, CCDC144BP, CCDC144CP, CCDC144NL, CCDC148, CCDC149, CCDC150, CCDC163, CCDC175, CCDC178, CCDC18, CCDC184, CCDC24, CCDC28B, CCDC40, CCDC42, CCDC57, CCDC59, CCDC6, CCDC63,
CCDC66, CCDC69, CCDC7, CCDC71L, CCDC73, CCDC74A, CCDC74B, CCDC80, CCDC83, CCDC85A, CCDC85B, CCDC87, CCDC88A, CCDC88B, CCDC88C, CCDC90B, CCDC92, CCDC93, CCDC97, CCDC9B, CCER1, CCL1, CCL16, CCL27, CCL8,
CCM2, CCN1, CCNA2, CCND1, CCNDBP1, CCNE2, CCNF, CCNG2, CCNJ, CCNL2, CCNO, CCNQ, CCNT1, CCNT2, CCP110, CCPG1, CCR1, CCR10, CCR5, CCS, CCSAP, CCSER2, CCT2, CCT3, CCZ1,
CCZ1B, CD14, CD160, CD164, CD209, CD22, CD274, CD276, CD2AP, CD300LG, CD320, CD55, CD58, CD6, CD80, CD81, CD82, CD83, CD8A, CD93, CD99P1, CDA, CDAN1, CDC14A, CDC14B,
CDC16, CDC20, CDC20B, CDC25B, CDC34, CDC37, CDC37L1, CDC40, CDC42BPG, CDC42EP1, CDC42EP2, CDC42EP4, CDC42SE1, CDC42SE2, CDC7, CDC73, CDCA4, CDCA7, CDCA8, CDH23, CDH24, CDHR2, CDIPT, CDK10, CDK11A,
CDK11B, CDK13, CDK17, CDK20, CDK2AP1, CDK3, CDK5, CDK5R1, CDK5RAP1, CDK5RAP3, CDK6, CDK9, CDKL4, CDKN1C, CDKN2AIP, CDKN2C, CDKN2D, CDKN3, CDON, CDPF1, CDR2L, CDRT15P3, CDS2, CDX1, CDYL2,
CEACAM1, CEACAM3, CEACAM5, CEACAM6, CEACAM8, CEBPA, CEBPB, CEBPD, CEBPE, CEBPG, CECR3, CELF1, CELF5, CELSR1, CELSR2, CELSR3, CEMIP, CEMIP2, CENATAC, CENPA, CENPB, CENPBD1P, CENPM, CENPO, CENPS,
CENPS-CORT, CENPV, CEP104, CEP120, CEP126, CEP135, CEP152, CEP162, CEP19, CEP350, CEP43, CEP57L1, CEP70, CEP85, CEP95, CERCAM, CERS1, CERS2, CERS5, CERT1, CES3, CETN1, CETN4P, CFAP157, CFAP184,
CFAP206, CFAP210, CFAP276, CFAP299, CFAP410, CFAP418, CFAP52, CFAP58, CFAP68, CFAP69, CFAP77, CFAP97, CFAP97D1, CFD, CFDP1, CFL1, CFL1P1, CFLAR-AS1, CFP, CGB1, CGB2, CGB7, CGRRF1, CHAC2, CHCHD10,
CHCHD4, CHCHD5, CHD1L, CHD7, CHD9, CHDH, CHEK1, CHEK2, CHGB, CHLSN, CHMP2A, CHMP4A, CHMP4C, CHMP5, CHMP6, CHN1, CHP1, CHP2, CHPF, CHRFAM7A, CHRM1, CHRNA3, CHRNA7, CHRNB1, CHRND,
CHRNE, CHST11, CHST12, CHST13, CHST14, CHST2, CHSY1, CHTF18, CIAO1, CIAO2A, CIAO3, CIART, CIB1, CIB2, CIC, CIDECP1, CILK1, CILP, CIMAP3, CIMIP2C, CIMIP5, CIRBP, CIRBP-AS1, CIROZ, CISD3,
CISH, CITED2, CITED4, CIZ1, CKAP2, CKB, CKLF, CKLF-CMTM1, CLASP2, CLCF1, CLCN2, CLCN3, CLCN7, CLCNKB, CLDN1, CLDN2, CLDN23, CLDN6, CLEC11A, CLEC16A, CLGN, CLIC3, CLIC4, CLIP1, CLIP2,
CLN3, CLN6, CLOCK, CLPB, CLPTM1, CLSPN, CLTA, CLTB, CLTCL1, CLU, CLUL1, CLYBL, CMIP, CMKLR1, CMPK1, CMPK2, CMTM3, CMTM4, CMTM8, CMTR1, CMTR2, CNDP2, CNEP1R1, CNGA4, CNIH1,
CNKSR1, CNKSR3, CNMD, CNNM2, CNNM3, CNNM4, CNOT10, CNOT11, CNOT6L, CNOT7, CNOT8, CNP, CNPPD1, CNPY1, CNPY2, CNR1, CNTFR, CNTN5, CNTNAP1, CNTNAP3B, CNTROB, COA5, COASY, COBLL1, COCH,
COG1, COG2, COG3, COG8, COIL, COL12A1, COL13A1, COL14A1, COL16A1, COL19A1, COL1A1, COL1A2, COL20A1, COL22A1, COL23A1, COL26A1, COL27A1, COL6A2, COL6A4P1, COL8A2, COL9A2, COLEC11, COLGALT1, COMMD2, COMMD5,
COMMD7, COMMD8, COMT, COMTD1, COP1, COPG2, COPRS, COPS4, COPS6, COPS7B, COPS8, COPZ1, COQ10A, COQ10B, COQ2, COQ4, COQ6, COQ8A, COQ8B, CORIN, CORO1C, CORO2A, COX11, COX14, COX15,
COX4I1, COX6A1, COX7A2L, COX7B, COX8C, COXFA4L2, COXFA4L3, CPA1, CPE, CPEB1, CPEB2, CPEB3, CPED1, CPLANE2, CPNE2, CPNE3, CPNE4, CPNE5, CPNE7, CPNE8, CPSF1, CPSF3, CPSF7, CPZ, CR2,
CRABP2, CRACR2A, CRACR2B, CRAT, CRB2, CRBN, CRCP, CREB1, CREB3, CREB3L1, CREB3L2, CREB3L4, CREB5, CREBBP, CREBZF, CREG1, CREG2, CRELD1, CREM, CRH, CRIM1, CRIP1, CRIP3, CRIPT, CRK,
CRKL, CRLF3, CRLS1, CRMA, CRNDE, CROCC, CRPPA, CRTAP, CRTC1, CRTC2, CRTC3, CRY1, CRYAA, CRYBB2P1, CRYBG1, CRYM, CRYZ, CSAD, CSDE1, CSF3, CSGALNACT2, CSH1, CSH2, CSHL1, CSK,
CSMD3, CSNK1A1, CSNK1G1, CSNK1G2, CSNK1G3, CSNK2A2, CSPP1, CSRNP1, CSRNP2, CSRP2, CST2, CST4, CST9, CSTB, CSTF2, CSTF3, CT45A1, CT45A2, CT45A3, CT45A5, CT45A6, CT55, CT62, CTAG1A, CTAG1B,
CTBP2, CTCF, CTCFL, CTDNEP1, CTDP1, CTDSP1, CTDSPL2, CTHRC1, CTIF, CTNNA1, CTNNA2, CTNNA3, CTNNB1, CTNNBIP1, CTPS1, CTR9, CTSA, CTSD, CTSL, CTSO, CTTNBP2NL, CTU2, CTXN1, CUL5, CUL7,
CUTA, CUTC, CUX1, CUX2, CXADR, CXCL1, CXCL11, CXCL12, CXCL2, CXCL3, CXorf58, CXorf66, CXXC1, CXXC5, CYB561, CYB561D1, CYB5D1, CYB5R1, CYB5R4, CYC1, CYFIP1, CYFIP2, CYP20A1, CYP26A1, CYP2A13,
CYP2A6, CYP2R1, CYP2U1, CYP46A1, CYP4V2, CYP51A1, CYREN, CYRIB, CYS1, CYSTM1, CYTH3, D2HGDH, DAAM2, DAB1, DAB2, DACT1, DACT3, DAD1, DAGLA, DAGLB, DALRD3, DAP, DAPK1, DAPK2, DAPK3,
DAZAP1, DAZAP2, DBIL5P, DBNDD1, DBNDD2, DBP, DCAF10, DCAF12, DCAF15, DCAF17, DCAF5, DCBLD1, DCK, DCLRE1B, DCLRE1C, DCTD, DCTN1, DCTN2, DCTN6, DCTPP1, DCUN1D4, DCXR, DDAH1, DDAH2, DDB2,
DDHD2, DDIT3, DDIT4, DDOST, DDTL, DDX10, DDX11, DDX11L1, DDX11L10, DDX11L2, DDX11L9, DDX18, DDX20, DDX21, DDX23, DDX31, DDX3X, DDX46, DDX47, DDX5, DDX50, DDX51, DDX55, DDX6, DEAF1,
DECR1, DECR2, DEDD2, DEF6, DEF8, DEFB121, DEFB123, DEFB132, DEGS1, DEK, DENND10, DENND10P1, DENND1B, DENND1C, DENND2C, DENND3, DENND4B, DENND5A, DENND5B, DENND6B, DENR, DESI2, DET1, DEXI, DFFB,
DGAT1, DGAT2, DGCR2, DGCR5, DGCR6, DGCR6L, DGCR8, DGKA, DGKD, DGKE, DGKH, DHDH, DHFR, DHODH, DHPS, DHRS11, DHRS13, DHRS4, DHRS4-AS1, DHRS7, DHTKD1, DHX34, DHX35, DHX8, DHX9,
DIABLO, DIAPH1, DIP2A, DIP2B, DIPK1A, DIPK2A, DIRAS3, DIRC3, DIS3L, DISP3, DKC1, DKFZP434A062, DKK1, DKK2, DKKL1, DLEC1, DLG4, DLG5, DLK2, DLL3, DLL4, DLX1, DLX2, DLX3, DMAC2,
DMAC2L, DMAP1, DMBX1, DMTN, DMWD, DMXL2, DNAAF1, DNAAF2, DNAAF3, DNAAF9, DNAH14, DNAH3, DNAH7, DNAJB1, DNAJB2, DNAJB8-AS1, DNAJC1, DNAJC11, DNAJC16, DNAJC21, DNAJC22, DNAJC9, DNAJC9-AS1, DNASE1, DNLZ,
DNM1, DNM1P41, DNM2, DNMBP, DNMT3A, DNMT3B, DNPEP, DNPH1, DNTTIP1, DOC2GP, DOCK11, DOCK3, DOCK5, DOCK6, DOCK8, DOCK8-AS1, DOCK9, DOK1, DOK2, DONSON, DOP1A, DPAGT1, DPEP3, DPF1, DPF2,
DPH1, DPH7, DPP3, DPP6, DPP7, DPP8, DPP9, DPY19L1, DPY19L2P3, DPYSL4, DPYSL5, DRAM1, DRAP1, DRC12, DRC2, DRC8, DRD1, DRG2, DROSHA, DSC2, DSE, DSEL, DSN1, DSTN, DTD1,
DTL, DTWD1, DTWD2, DTX2, DTX4, DUSP1, DUSP10, DUSP11, DUSP12, DUSP13B, DUSP14, DUSP16, DUSP18, DUSP22, DUSP23, DUSP28, DUSP3, DUSP4, DUSP5, DUSP5P1, DUSP7, DUSP9, DVL1, DVL3, DYNC1I1,
DYNC1LI2, DYNC2H1, DYNC2I1, DYNLL1, DYNLL2, DYNLT2, DYNLT2B, DYNLT4, DYRK1A, DYRK2, DYRK3, DYSF, DZIP1L, E2F1, E2F2, E2F6, E4F1, EAPP, EARS2, EBF4, ECD, ECE2, ECI1, ECI2, ECSIT,
EDAR, EDEM2, EDN1, EEA1, EEF1A2, EEF1AKMT2, EEF1D, EEF2, EEF2K, EEIG1, EEIG2, EFCAB10, EFCAB11, EFCAB13, EFHD1, EFNA2, EFNA3, EFNA4, EFNB1, EFNB2, EGFLAM, EGLN2, EGR1, EGR2, EGR3,
EGR4, EHBP1L1, EHD1, EHD2, EHD3, EHD4, EI24, EID2, EID2B, EIF1, EIF1B, EIF2B2, EIF2B4, EIF2B5, EIF2D, EIF2S1, EIF2S3, EIF3C, EIF3CL, EIF3F, EIF3G, EIF3J, EIF4A3, EIF4E, EIF4E1B,
EIF4E2, EIF4EBP1, EIF4EBP3, EIF4G2, EIF5, EIF5B, ELAC1, ELAC2, ELAPOR1, ELAPOR2, ELAVL3, ELF3, ELF4, ELF5, ELFN1, ELFN2, ELK1, ELK4, ELL, ELL2, ELL3, ELMO1, ELMO3, ELMOD1, ELMOD2,
ELN, ELOA2, ELOA3BP, ELOA3P, ELOF1, ELOVL1, ELOVL2, ELOVL3, ELOVL4, ELOVL7, ELP1, ELP5, ELP6, EMC8, EMC9, EME2, EMID1, EML1, EML3, EML5, EMP2, EN1, ENC1, ENDOD1, ENDOG,
ENDOV, ENKD1, ENO1, ENO1-AS1, ENOPH1, ENOSF1, ENPP1, ENTPD3, ENTPD4, ENTPD5, ENTPD6, ENTREP3, EOGT, EOLA1, EOLA2, EOMES, EP400, EP400P1, EPAS1, EPB41L2, EPB41L4A, EPB41L4A-AS1, EPB41L4B, EPB42, EPC1,
EPC2, EPCIP-AS1, EPDR1, EPHA1, EPHA10, EPHA2, EPHA4, EPHB1, EPHB3, EPHB4, EPHB6, EPHX1, EPM2A, EPM2AIP1, EPN2, EPN3, EPOP, EPOR, EPRS1, EPX, ERAP1, ERBB2, ERBB3, ERBIN, ERC2,
ERCC4, ERCC6, ERCC6L2, ERCC6L2-AS1, ERF, ERGIC1, ERI1, ERI2, ERICH6, ERLIN2, ERMARD, ERMN, ERMP1, ERO1A, ERP29, ERRFI1, ERVK13-1, ESAM, ESCO1, ESPL1, ESPN, ESR2, ESRP1, ESRRA, ESS2,
ESYT1, ESYT2, ETFDH, ETS2, ETV2, ETV4, EVI5L, EXD1, EXD3, EXO1, EXOC2, EXOC3L4, EXOG, EXOSC3, EXOSC4, EXOSC6, EXOSC8, EXT2, EXTL3, EYA3, EZH1, EZR, F11R, F2R, F2RL3,
F5, FA2H, FAABTP, FAAP100, FABP3, FABP5, FABP5P3, FABP6, FADS1, FADS3, FAF1, FAF2, FAHD1, FAHD2A, FAHD2B, FAIM2, FAM106A, FAM106C, FAM111A, FAM120A, FAM120A2P, FAM120AOS, FAM124A, FAM124B, FAM131A,
FAM131C, FAM133B, FAM13B, FAM149B1, FAM156A, FAM161B, FAM162A, FAM167A, FAM167B, FAM168A, FAM168B, FAM171A1, FAM171A2, FAM171B, FAM174C, FAM177A1, FAM181B, FAM182B, FAM184A, FAM193B, FAM199X, FAM201A, FAM215A, FAM216A, FAM217B,
FAM220A, FAM222A, FAM225A, FAM225B, FAM226A, FAM226B, FAM227B, FAM234A, FAM241A, FAM241B, FAM27B, FAM27C, FAM32A, FAM3C, FAM47E-STBD1, FAM50A, FAM50B, FAM53A, FAM53B, FAM53C, FAM66A, FAM66B, FAM66C, FAM66D, FAM66E,
FAM76A, FAM78A, FAM78B, FAM86B1, FAM86B2, FAM86C2P, FAM86DP, FAM86EP, FAM89B, FAM8A1, FAM9B, FANCA, FANCC, FANCD2, FANCE, FANCF, FANCI, FANCL, FAR1, FARP1, FAS, FAS-AS1, FASN, FASTK, FASTKD4,
FASTKD5, FATE1, FAXC, FBH1, FBL, FBN3, FBRSL1, FBXL13, FBXL19-AS1, FBXL6, FBXL8, FBXL9P, FBXO11, FBXO15, FBXO17, FBXO2, FBXO27, FBXO31, FBXO33, FBXO34, FBXO38, FBXO4, FBXO42, FBXO43, FBXO44,
FBXO46, FBXO6, FBXO7, FBXW5, FCGR1A, FCGR1BP, FCGR1CP, FCGR2B, FCGR2C, FCHO2, FCHSD1, FCHSD2, FCN3, FCSK, FDPS, FDX1, FDXACB1, FEM1A, FEM1B, FER, FERMT2, FERMT3, FES, FFAR1, FFAR3,
FGD6, FGF1, FGF18, FGF19, FGF2, FGF7, FGF8, FGF9, FGFBP2, FGFBP3, FGFR1, FGFR3, FGFR4, FGFRL1, FHIP1A, FHIP2A, FHIP2B, FHL3, FHOD1, FHOD3, FIBCD1, FIBP, FICD, FIGLA, FIMP1,
FIS1, FITM2, FJX1, FKBP10, FKBP1A, FKBP1A-SDCBP2, FKBP2, FKBP5, FKBP7, FKBP8, FKBPL, FLI1, FLJ21408, FLJ25758, FLJ33534, FLJ36000, FLJ36777, FLJ42351, FLJ42627, FLJ44511, FLNA, FLNB, FLOT2, FLT3LG, FLT4,
FLVCR2, FLYWCH2, FMC1, FMNL1, FMNL2, FMNL3, FMO4, FMO5, FNBP1, FNBP1L, FNDC1, FNDC3A, FNDC3B, FNDC5, FNDC8, FNIP1, FNIP2, FNTB, FOS, FOSB, FOSL2, FOXA1, FOXA2, FOXA3, FOXD1,
FOXD2, FOXD3, FOXG1, FOXH1, FOXK1, FOXL2, FOXL2NB, FOXN2, FOXO1, FOXP4, FOXS1, FPGS, FRA10AC1, FRAT1, FRAT2, FREM3, FRG1, FRG1BP, FRMD6-AS1, FRMPD1, FRS2, FRS3, FRYL, FSAF1, FSCN1,
FSCN2, FSD1L, FSIP2, FST, FSTL3, FSTL4, FTCDNL1, FTL, FTSJ1, FTSJ3, FTX, FUBP1, FUCA1, FUCA2, FUT2BP, FUT8, FXN, FXR1, FXR2, FXYD3, FXYD5, FXYD7, FYB2, FYN, FYTTD1,
FZD1, FZD4, FZD5, FZD7, FZD8, FZD9, FZR1, G3BP1, G6PC3, G6PD, GAA, GAB1, GAB2, GAB4, GABARAP, GABBR2, GABPB2, GABRA5, GABRB1, GABRE, GABRQ, GAD1, GADD45B, GADD45G, GAGE12F,
GAGE2C, GAGE2E, GAGE4, GAGE5, GAGE7, GAK, GAL, GAL3ST4, GALK1, GALNS, GALNT10, GALNT11, GALNT12, GALNT16, GALNT18, GALNT2, GALNT4, GALNT7, GALT, GAMT, GAN, GAPVD1, GAREM1, GAREM2, GARIN1A,
GAS1, GAS2L1, GAS6, GASK1B, GATA2, GATA3, GATA6, GATAD1, GATAD2A, GATAD2B, GATB, GATD1, GATD3, GBA1, GBA1LP, GBX1, GBX2, GCAT, GCDH, GCFC2, GCH1, GCHFR, GCLC, GCLM, GCOM1,
GDAP1L1, GDAP2, GDE1, GDF1, GDF10, GDF11, GDF15, GDF5, GDF6, GDF9, GDI2, GDPD1, GDPD3, GDPD5, GDPGP1, GEM, GEMIN4, GEMIN7, GET4, GFER, GFI1, GFI1B, GFM1, GFM2, GFOD1,
GGA1, GGA3, GGACT, GGCX, GGH, GGNBP1, GGNBP2, GGPS1, GGT3P, GGT6, GGT7, GGT8P, GGTA1P, GGTLC2, GH1, GH2, GHITM, GHR, GHRH, GIGYF1, GINM1, GINS2, GINS4, GIPC3, GIT1,
GJA10, GJB5, GJC1, GJC3, GK5, GKAP1, GLB1L2, GLB1L3, GLCCI1, GLCE, GLI1, GLI4, GLIPR1L1, GLIPR1L2, GLIPR2, GLIS2, GLOD5, GLRA1, GLRA2, GLRX2, GLTP, GLTPD2, GLUD2, GLUL, GMFB,
GMIP, GMPPA, GMPR, GMPS, GNAI1, GNAS, GNAT1, GNAZ, GNB1, GNB1L, GNB2, GNPAT, GNPDA1, GNPDA2, GNPTAB, GNRHR2, GOLGA8A, GOLIM4, GOLPH3, GOLT1A, GON7, GOPC, GORASP2, GOSR1, GOT2,
GP1BB, GPALPP1, GPAT3, GPAT4, GPATCH4, GPBP1, GPBP1L1, GPC6, GPCPD1, GPER1, GPHN, GPKOW, GPN3, GPR108, GPR142, GPR148, GPR155, GPR156, GPR157, GPR160, GPR176, GPR3, GPR35, GPR37, GPR37L1,
GPR55, GPRASP1, GPRASP2, GPRC5A, GPRC5B, GPRIN1, GPS2, GPSM1, GPSM2, GPX4, GPX8, GRAMD1C, GRB2, GREB1, GREB1L, GRHL1, GRIK3, GRIK4, GRIN2A, GRIN2C, GRIN2D, GRIN3A, GRIN3B, GRINA, GRK2,
GRK4, GRK5, GRM8, GRN, GRPR, GRSF1, GRWD1, GSDMB, GSDMD, GSE1, GSG1L, GSPT1, GSR, GSS, GSTA1, GSTA2, GSTA4, GSTM4, GSTP1, GSTT1, GSTZ1, GTF2E2, GTF2F1, GTF2H2, GTF2H2B,
GTF2H2C, GTF2H2C_2, GTF2I, GTF2IP1, GTF2IRD2, GTF2IRD2B, GTF3A, GTF3C4, GTPBP10, GTPBP3, GTPBP4, GTSE1, GTSE1-DT, GUCY1A2, GUCY2EP, GUK1, GULP1, GUSB, GUSBP1, GUSBP15, GUSBP2, GUSBP3, GUSBP4, GUSBP5, GXYLT1,
GXYLT2, GYG1, GYPB, GYS1, H1-0, H1-10, H1-10-AS1, H19, H2AC18, H2AC19, H2AC20, H2AC21, H2AC25, H2AC2P, H2AC4, H2AC8, H2AX, H2AZ1, H2AZ2, H2BC18, H2BC21, H2BC26, H2BC8, H2BC9, H3-3A,
H3-3B, H3C13, H3C14, H3C15, H3C2, H3C7, H3P6, H4C14, H4C15, H4C2, H4C3, H4C4, H6PD, HACD1, HACD2, HACD3, HACE1, HACL1, HACL2, HADHA, HADHB, HAGH, HAO2, HAPLN1, HAPLN2,
HAPLN3, HAPSTR1, HARBI1, HAS2, HAS3, HAUS2, HAUS3, HAUS5, HAUS6, HAUS7, HAX1, HBA1, HBA2, HBEGF, HBQ1, HCCS, HCFC1R1, HCG11, HCG18, HCG25, HCN2, HCN3, HCRT, HCRTR1, HDAC10,
HDAC11, HDAC3, HDAC5, HDAC7, HDAC9, HDDC3, HDGF, HDGFL3, HDLBP, HEATR3, HEATR5A, HEATR6, HEBP1, HEBP2, HECA, HECTD1, HECTD2, HEG1, HELQ, HELZ, HELZ2, HERC2, HERC2P2, HERC2P3, HERC2P7
